Set: PMC10131518__F2
Species: Homo sapiens
Database: Harmonizome dataset PFOCR Pathway Figure Associations 2024
Description: Primary and Secondary micro-RNA Modulation the Extrinsic Pathway of Apoptosis in Hepatocellular Carcinoma (Pathway Figure Optical Character Recognition, )
Study: PMC10131518
Link: https://pfocr.wikipathways.org/figures/PMC10131518__F2.html
Set type: pathway
Association: protein-pathway associations extracted from figures in published literature
Measurement: association by literature curation

Genes (13):
- FASLG (Fas ligand)
- JUN (Jun proto-oncogene, AP-1 transcription factor subunit)
- BCL2 (BCL2 apoptosis regulator)
- CD44 (CD44 molecule (IN blood group))
- TGFB1 (transforming growth factor beta 1)
- DDIT3 (DNA damage inducible transcript 3)
- PTPN13 (protein tyrosine phosphatase non-receptor type 13)
- ITCH (itchy E3 ubiquitin protein ligase)
- VEGFA (vascular endothelial growth factor A)
- CFLAR (CASP8 and FADD like apoptosis regulator)
- TNFRSF10A (TNF receptor superfamily member 10a)
- CCL2 (C-C motif chemokine ligand 2)
- STAT3 (signal transducer and activator of transcription 3)
